ZNF92 (zinc finger protein 92)
Homo sapiens, ChEA3 tissue library, adipose

Content: genes co-expressed with the factor in samples of this tissue

Co-expressed genes (300):
ZBTB6, LRRC40, PRPF40A, TFAM, TBK1, ELMOD2, SLC30A9, ABRAXAS2, ASF1A, AP1AR, SMARCAD1, MAP3K7, ETAA1, TWF1, RLIG1, OTUD6B, UFM1, CMTR2, TSNAX, COIL, NUP54, ERGIC2, ZNF770, HSF2, BTBD1,
MYNN, CAPZA1, TMX3, BMI1, TBC1D23, RPAP3, ZNF12, C2orf69, CHIC1, SLC25A46, FYTTD1, ATAD1, KRR1, ANKRD13C, POLR2M, PDIK1L, RANBP6, EXOC5, ALG6, CUL2, TRIM23, TRMT11, ASB7, LMBRD2, CGGBP1,
MICU2, CDC40, ACTR6, ZNF146, ZBTB33, ARL6, CUL5, ABCD3, DCPH1, SNX14, NUDT21, CPNE3, KIAA1586, THAP1, SLC35A5, ARL5A, TTC33, SNRNP48, STAM2, FBXO28, MTDH, VEZT, NUDT12, RPE, CDC27,
ANKRD49, ABHD13, UTP23, GSKIP, FPGT, RAB33B, G2E3, TRMT1L, NAA30, VAMP7, USO1, RNF170, HAUS6, ZBTB1, RBAK, UFL1, RFK, URI1, CAPZA2, EFCAB7, RECQL, ARL13B, DCAF17, LIG4, ZNF230,
PI4K2B, ZCCHC10, ARMC1, SAXO6, UBE2D1, ZC3H15, FAM8A1, ZMYM1, VTA1, XRCC5, RNF138, CHMP2B, BIRC2, AGPS, SREK1IP1, GNG12, DNAJB14, PPP4R2, COMMD2, METTL18, ITCH, NKAPD1, TRAPPC13, ZNF180, UBA3,
USP1, CAAP1, YES1, EIF2S1, TAF9B, SEPSECS, NEDD1, SCFD1, POLR3F, PRKD3, NOC3L, ZMPSTE24, CEP44, NXT2, NAA50, GORAB, PMS1, TIPRL, SLC30A6, ATF2, MED21, CEP20, ZNF597, ZBTB11, ATG4C,
ARB2A, SSR1, FKTN, ZUP1, SIKE1, REEP3, EIF2A, LAMTOR3, MFSD8, SGPP1, CASD1, VCPKMT, C10orf88, CNOT7, RNF139, KATNBL1, ACAP2, ARHGAP12, RP2, SLC25A40, APPBP2, ZFP1, FAR1, HCFC2, DNM1L,
ZNF24, CEBPZ, RBM18, MZT1, BLZF1, CCDC43, RBM45, ESF1, MTREX, SASS6, SPAST, XRCC4, MSANTD4, BZW1, ZNF501, COMMD8, PIGK, ARL1, PCGF6, ATP6V1C1, PNPLA8, TRMT13, ANKRA2, ZNF354C, SHLD2,
MIS12, METTL14, FASTKD3, UBE2J1, BBS7, IPMK, SOCS6, ZFR, LZTFL1, CHM, ZNF181, TMA16, DDX20, AASDH, PDCD6IP, PTER, FASTKD2, PPP2R3C, MTPN, MIER3, NBN, ZNF260, RCBTB1, PPP1CC, IMPACT,
ZNF300, PRKACB, CHUK, DENR, JKAMP, HELQ, FIGNL1, GDI2, AKAP10, TDG, ZBTB41, SOCS4, MAPK8, PIBF1, CEP120, WASHC4, MOB4, PSMC6, RWDD4, TMED2, TM9SF3, BET1, GTF2E1, SNX6, ASNSD1,
CGRRF1, CAND1, SMAD5, MBLAC2, AZI2, SRPK2, PPP1CB, SACM1L, LTN1, TDP2, KLHL28, MATR3, LYPLA1, NUP42, BIVM, TMED10, RIOK3, RAB8B, TAF2, SFR1, ALKBH8, DHX29, POLR2B, ARMCX5, YME1L1,
ZDHHC20, DEK, SLC10A7, DYNLT3, ZNF184, TMED7, ZBTB2, RB1CC1, EFR3A, EDEM3, RBBP9, DHX40, IFT57, MANEA, FAM133B, PTAR1, ZZZ3, ZNF138, LZIC, MRPL1, TRIQK, IFT74, BCLAF1, BNIP2, AP5M1
